Transcription factor: KLF5 (KLF transcription factor 5)
Species: Homo sapiens
Database: ChEA3 tissue library, lung
Content: genes co-expressed with the factor in samples of this tissue

Co-expressed genes (300):
IRF6, ERRFI1, KRT15, FGFR3, ARHGEF5, ELF3, ZNF750, KIAA1671, CDC50B, PERP, ZBTB7C, JUP, FXYD3, OVOL1, SOX2, ARHGEF34P, NECTIN4, RIPK4, RAPGEFL1, HOOK1, GAREM1, ITPKC, CYP2J2, FOXA1, GALNT3,
EZR, PCP4L1, GRHL2, DDR1, C3orf52, NHSL3, PPL, IGSF3, LRRC4, CDS1, ATF3, CAMSAP3, CDC42EP4, ARHGEF16, SOX21, TJP3, TRIB1, KRT17, KIAA1217, CELSR1, RNF39, FAM110C, TUFT1, PLEKHA7, PKP1,
CYP4X1, ILDR1, SACK1E, F11R, ATP2C2, EHF, IRX5, FGFR2, ABHD17C, PLXNB1, TRAK1, SDC1, CDC42BPG, ARFGEF3, SDC4, USP54, CDH1, NECTIN1, TRPV4, SACK1B, BICDL2, ETS2, GRHL3, PTPRZ1, PRKCI,
ESRP2, SLC20A2, ATP12A, MYO5B, CTAGE4, POF1B, ARHGEF35, KCNK1, SLC19A2, NET1, GSTA1, TFCP2L1, CLDN1, BAIAP2, ST6GALNAC1, CNKSR1, RAB25, SPACA4, SLC22A23, LRRC1, SUSD4, KRT17P1, CTAGE8, DIPK2A, IL20RA,
PPP1R14C, LAD1, FOXQ1, ESRP1, ATP1A1, EPHA2, ABCA13, NFE2L2, SOWAHB, PPP1R13B, MPZL2, SGPP2, NTN1, TMC4, S100A14, ATP1B1, EPS8L1, EPS8L2, TP63, SGMS2, AQP3, PTPRF, ZBTB5, FOSB, TNK1,
GATA6, BAIAP2L1, SLC25A25, LRIG1, NCOA7, LDLR, ABCC5, FHIP1A, CLDN4, GOLGA2P10, CYP26A1, MYO5C, SH3YL1, SLC44A4, HEXIM1, PRRG4, TACSTD2, KLF4, TMPRSS4, MST1R, CTNND1, TNS4, SCNN1A, CYP2S1, SPINT1,
SH3RF1, CNNM4, PLAGL2, CGN, STX19, ERBB3, ADH7, SPOCK3, NPPC, DSG2, HID1, CEP170B, CACHD1, PRSS8, SYBU, ENTPD3, SLC15A2, SACK1H, CERS3, FUT3, CLCA2, CRACR2B, PKP3, PPFIBP2, FAT2,
ST6GALNAC2, SPRED2, TRAF4, GOLGA2P7, ARHGAP32, ZFAND5, ITGB4, AKAP1, ANKRD65, BCAM, FAAH, PTPRU, DSP, LMTK2, ITGB6, GOLGB1, TOB2, RNF145, BRD2, PAK6, TET3, RBM47, CTAGE15, TCF20, EVPL,
FMO6P, GJB6, INAVA, EVPLL, PLEKHH1, SPSB1, PUM2, NTF4, JUN, UPK1B, CYB561, PATJ, KRT4, PER2, SCNN1G, FOXE1, MUC20P1, SLPI, PIGA, MARK1, WNT4, DLG5, SHROOM3, NSUN7, EYA2,
B4GALNT3, CYP2C18, SLC44A3, RP11-2C24.9, ADH1C, CLDN7, SERPINB13, GPRC5C, NRARP, KIF21A, PTPN3, CDH26, SHANK2, ZSWIM6, ITPR3, PLS1, PLXNB2, PPP1R13L, ELMO3, TTC9, CMTM8, RP5-1187M17.10, EPPK1, COBLL1, DCST2,
ZBTB42, GGT6, CCDC6, SERPINB5, MYH14, TMPRSS11D, CSPG4P10, IRF2BP2, WEE1, STOX1, EPB41L4B, MUC15, RBBP6, MYO1D, SEMA4A, RNF128, ACVR1B, KCNS3, PKP4, NDFIP2, AHR, LNX1, CLCA4, PLCH2, TMPRSS2,
RASD1, TMTC2, EPS8, SFN, MBIP, CUEDC1, NR0B2, MFSD6L, STARD10, NGFR, OPRPN, MIDN, PRKCZ, HBEGF, LMTK3, PGLYRP3, CXCL17, B3GNT3, GOLPH3L, LRP11, SGK1, RDH10, KRT17P2, LNX2, SSH3
